Gene set: proliferator
Species: Homo sapiens
Database: Harmonizome dataset GeneRIF Biological Term Annotations
Set type: biological term
Association: gene-biological term associations from literature-supported statements describing functions of genes
Measurement: association by literature curation

Genes (23):
- APOE (apolipoprotein E)
- AR (androgen receptor)
- CA9 (carbonic anhydrase 9)
- CAV1 (caveolin 1)
- CEBPB (CCAAT enhancer binding protein beta)
- CIITA (class II major histocompatibility complex transactivator)
- CYP1A1 (cytochrome P450 family 1 subfamily A member 1)
- ESRRA (estrogen related receptor alpha)
- HIF1A (hypoxia inducible factor 1 subunit alpha)
- IL6 (interleukin 6)
- LDLR (low density lipoprotein receptor)
- MBL2 (mannose binding lectin 2)
- PPARA (peroxisome proliferator activated receptor alpha)
- PPARG (peroxisome proliferator activated receptor gamma)
- PPARGC1A (PPARG coactivator 1 alpha)
- PTGS2 (prostaglandin-endoperoxide synthase 2)
- SERPINE1 (serpin family E member 1)
- SLC25A20 (solute carrier family 25 member 20)
- SLC9A1 (solute carrier family 9 member A1)
- SOD2 (superoxide dismutase 2)
- SSPN (sarcospan)
- TNIP1 (TNFAIP3 interacting protein 1)
- UHRF1 (ubiquitin like with PHD and ring finger domains 1)
